Organism: Homo sapiens
Source: DGIdb

Targets (8):
- NFKB1 (nuclear factor kappa B subunit 1): DTC
- NFKB2 (nuclear factor kappa B subunit 2): DTC
- NPC1 (NPC intracellular cholesterol transporter 1): DTC
- RAB9A (RAB9A, member RAS oncogene family): DTC
- RELA (RELA proto-oncogene, NF-kB subunit): DTC
- SMN1 (survival of motor neuron 1, telomeric): DTC
- SMN2 (survival of motor neuron 2, centromeric): DTC
- TP53 (tumor protein p53): DTC

Compound: CID 867101
